Organism: Caenorhabditis elegans
Source: WormEnrichr library Coexpression Predicted GO Molecular Function 2018
Set type: genes predicted for the term from their co-expression with genes already linked to it

Genes (199):
abhd-5.2, abt-1, abt-5, acdh-8, acl-13, alh-2, anp-1, ant-1.3, ant-1.4, B0207.7, B0218.5, B0524.2, best-11, best-12, best-25, best-26, best-6, bre-3, C03C10.2, C05C12.1, C06A8.6, C08F8.6, C09B9.85, C09D4.3, C10G11.8,
C14A4.13, C14C10.1, C18H7.4, C25A8.5, C26E6.1, C27A7.5, C27D6.11, C27D8.1, C28A5.6, C30F12.2, C33F10.12, C34B2.3, C35E7.10, C49C8.1, C50F4.10, C50H2.7, C52E4.7, C55B7.10, C55C3.4, C55C3.8, C56A3.8, C56G2.5, cas-2, catp-4, cbs-2,
cdc-25.4, cgt-3, clp-3, clp-6, cpb-1, cpb-2, ctl-3, cysl-4, D2024.1, D2045.5, dhhc-12, dhhc-6, dot-1.3, elo-7, elo-8, exl-1, F21F3.2, F22B3.8, F23C8.7, F23C8.8, F25F2.1, F26A1.3, F26A1.4, F26E4.5, F32B4.2,
F33D11.7, F35C11.3, F36H12.9, F37A4.5, F38E1.3, F41G3.5, F53A2.11, F53C3.1, F57B9.8, F59A3.8, F59A6.4, fer-1, fog-3, frk-1, fut-5, gen-1, ggtb-1, glct-6, glna-3, gna-2, gskl-2, H05L14.1, hasp-2, him-3, his-70,
htas-1, K06H7.8, K07A3.3, K09B11.5, K09E4.1, K11C4.1, kin-21, kin-24, kin-26, kin-35, kin-5, klp-17, kmo-2, M05D6.1, M7.7, marc-1, marc-2, mib-1, nape-2, nkb-2, nte-2, obr-2, paf-1, pas-2, pck-3,
R05H5.4, R10D12.10, R11E3.1, R13H9.6, rnh-1.1, scrm-5, scrm-6, scrm-7, scrm-8, spe-10, spe-21, spe-4, spe-41, spe-44, spe-55, spe-6, spe-8, ssp-19, sulp-6, T05A7.6, T05C12.1, T05F1.8, T06C10.3, T09B4.7, T11F8.4,
T15B12.2, T19D12.5, T21G5.1, T25B9.4, T25B9.5, tag-191, tag-314, tag-344, ttbk-2.1, ttbk-2.2, ttbk-8.1, ttbk-8.2, twk-37, ubc-24, uggt-2, W01B6.5, W02B12.12, W03A5.1, W03G9.5, W06F12.3, wht-4, wht-5, wht-6, wht-8, Y106G6D.4,
Y106G6E.1, Y116A8C.24, Y38H8A.4, Y39G8C.2, Y43C5B.2, Y44A6D.5, Y47G6A.13, Y52D5A.2, Y69E1A.3, Y69F12A.1, Y71F9AL.2, Y73B6A.1, Y92H12A.2, ZC581.2, ZC581.7, ZK177.2, ZK354.2, ZK354.6, ZK507.1, ZK507.3, ZK622.1, ZK666.8, ZK945.8, ZK970.8

Gene list: ATP:ADP antiporter activity (GO:0005471)
